Tonsil-L2-DZ-nonproliferative
Homo sapiens, Enrichr library Azimuth 2023

Set type: marker genes of a cell type
Resource: https://azimuth.hubmapconsortium.org/

Genes (9):
ANP32E, ARPC5, ATP5IF1, HMGN2, LAMTOR5, LSM10, MPC2, PRDX1, S100A10
